# cellular response to exogenous dsRNA

Organism: Mus musculus
Source: Gene Ontology annotations
Aspect: biological process
Evidence codes: IBA biological aspect of ancestor; IDA direct assay; IEA electronic annotation; IMP mutant phenotype; ISO sequence orthology; ISS sequence or structural similarity

Any process that results in a change in state or activity of a cell (in terms of movement, secretion, enzyme production, gene expression, etc.) as a result of an exogenous double-stranded RNA stimulus.

Genes annotated directly (12):
- Camp (cathelicidin antimicrobial peptide): involved in, IEA
- Cgas (cyclic GMP-AMP synthase): involved in, IMP PMID:23258413; IDA PMID:24077100; IDA PMID:28214358; IDA PMID:28363908; 1 more
- Dhx9 (DExH-box helicase 9): involved in, ISS; ISO
- Mavs (mitochondrial antiviral signaling protein): involved in, ISS; ISO
- Oas3 (2'-5' oligoadenylate synthetase 3): involved in, IEA; ISO
- Raet1a (retinoic acid early transcript 1, alpha): acts upstream of or within, IDA (occurs in macrophage) PMID:14764662
- Raet1b (retinoic acid early transcript beta): acts upstream of or within, IDA (occurs in macrophage) PMID:14764662
- Raet1c (retinoic acid early transcript gamma): acts upstream of or within, IDA (occurs in macrophage) PMID:14764662
- Sting1 (stimulator of interferon response cGAMP interactor 1): involved in, IEA; ISO
- Tlr3 (toll-like receptor 3): acts upstream of or within, IDA (occurs in macrophage) PMID:28970238 | involved in, ISO
- Zc3hav1 (zinc finger CCCH type, antiviral 1): acts upstream of or within, IDA PMID:21102435 | involved in, IBA
- Zcchc3 (zinc finger, CCHC domain containing 3): involved in, IMP PMID:30193849; IBA; IEA; ISO

Genes annotated directly: involved in, ISS; IEA; ISO (4):
Ifih1, Pqbp1, Mul1, Rigi

Genes annotated directly: involved in, ISO (6):
Oas1a, Oas1c, Oas1d, Oas1e, Oas1f, Oas1h

Identifier: GO:0071360
Synonyms: cellular response to exogenous double-stranded RNA
Parent terms: is a response to exogenous dsRNA; is a cellular response to dsRNA
